# regulation of chromatin assembly (GO:0010847)

Organism: Danio rerio
Source: FishEnrichr library GO Biological Process GeneRIF Predicted zscore
Set type: genes predicted for the term from their co-expression with genes already linked to it

Genes (116):
- ror2 (receptor tyrosine kinase-like orphan receptor 2)
- wdr18 (WD repeat domain 18)
- foxi1 (forkhead box i1)
- elavl2 (ELAV like RNA binding protein 2)
- ccne1 (cyclin E1)
- cad (carbamoyl-phosphate synthetase 2, aspartate transcarbamylase, and dihydroorotase)
- gspt1l (G1 to S phase transition 1, like)
- esco2 (establishment of sister chromatid cohesion N-acetyltransferase 2)
- sall4 (spalt-like transcription factor 4)
- sox19a (SRY-box transcription factor 19a)
- axin1 (axin 1)
- snu13b (SNU13 homolog, small nuclear ribonucleoprotein b (U4/U6.U5))
- asb11 (ankyrin repeat and SOCS box containing 11)
- nup62l (nucleoporin 62 like)
- sp5l (Sp5 transcription factor-like)
- smarca4a (SWI/SNF related BAF chromatin remodeling complex subunit ATPase 4a)
- slc16a1b (solute carrier family 16 member 1b)
- pak4 (p21 protein (Cdc42/Rac)-activated kinase 4)
- avd (avidin)
- cdt1 (chromatin licensing and DNA replication factor 1)
- gsc (goosecoid)
- hcfc1a (host cell factor C1a)
- elavl1a (ELAV like RNA binding protein 1a)
- dpy30 (dpy-30 histone methyltransferase complex regulatory subunit)
- nanog (nanog homeobox)
- chd8 (chromodomain helicase DNA binding protein 8)
- plrg1 (pleiotropic regulator 1)
- ssrp1a (structure specific recognition protein 1a)
- pias4a (protein inhibitor of activated STAT, 4a)
- smo (smoothened, frizzled class receptor)
- prpf8 (pre-mRNA processing factor 8)
- cdk2 (cyclin dependent kinase 2)
- dkc1 (dyskerin pseudouridine synthase 1)
- gar1 (GAR1 ribonucleoprotein)
- mkks (MKKS centrosomal shuttling protein)
- dhx16 (DEAH-box helicase 16)
- ncapd2 (non-SMC condensin I complex, subunit D2)
- ninl (ninein-like)
- ruvbl1 (RuvB-like AAA ATPase 1)
- dld (deltaD)
- cnot8 (CCR4-NOT transcription complex, subunit 8)
- prim1 (DNA primase subunit 1)
- sox11b (SRY-box transcription factor 11b)
- stm (starmaker)
- pip5k1aa (phosphatidylinositol-4-phosphate 5-kinase, type I, alpha, a)
- ddx27 (DEAD-box helicase 27)
- desi2 (desumoylating isopeptidase 2)
- selenoh (selenoprotein H)
- nucleolin (nucleolin multifunctional protein)
- fbl (fibrillarin rRNA 2'-O-methyltransferase)
- utp25 (UTP25 small subunit processor component)
- piwil2 (piwi-like RNA-mediated gene silencing 2)
- wee1 (WEE1 G2 checkpoint kinase)
- snai1a (snail family zinc finger 1a)
- ccnd1 (cyclin D1)
- ctcf (CCCTC-binding factor (zinc finger protein))
- hes3 (hes family bHLH transcription factor 3)
- alcamb (activated leukocyte cell adhesion molecule b)
- panx1a (pannexin 1a)
- rac1a (Rac family small GTPase 1a)
- snw1 (SNW domain containing 1)
- dvl2 (dishevelled segment polarity protein 2)
- ctnnb2 (catenin, beta 2)
- dhfr (dihydrofolate reductase)
- hells (helicase, lymphoid specific)
- cfdp1 (chromatin remodeling protein CFDP1)
- tdgf1 (teratocarcinoma-derived growth factor 1)
- vrtn (vertebrae development associated)
- her1 (hairy-related 1)
- uhrf1 (ubiquitin-like with PHD and ring finger domains 1)
- nusap1 (nucleolar and spindle associated protein 1)
- ttk (ttk protein kinase)
- chd7 (chromodomain helicase DNA binding protein 7)
- rarab (retinoic acid receptor, alpha b)
- smad5 (SMAD family member 5)
- anln (anillin, actin binding protein)
- sass6 (SAS-6 centriolar assembly protein)
- actl6a (actin like 6A)
- aspm (assembly factor for spindle microtubules)
- unga (uracil DNA glycosylase a)
- arf1 (ARF GTPase 1)
- grnb (granulin b)
- metap2b (methionyl aminopeptidase 2b)
- dtl (denticleless E3 ubiquitin protein ligase adapter)
- eftud2 (elongation factor Tu GTP binding domain containing 2)
- racgap1 (Rac GTPase activating protein 1)
- akap12b (A-kinase anchoring protein 12b)
- smarcc1a (SWI/SNF related BAF chromatin remodeling complex subunit C1a)
- tbx16 (T-box transcription factor 16)
- ncaph (non-SMC condensin I complex, subunit H)
- asz1 (ankyrin repeat, SAM and basic leucine zipper domain containing 1)
- ddx39ab (DExD-box helicase 39Ab)
- apela (apelin receptor early endogenous ligand)
- tnpo2a (transportin 2a)
- irag2 (inositol 1,4,5-triphosphate receptor associated 2)
- rad21a (RAD21 cohesin complex component a)
- plk1 (polo-like kinase 1 (Drosophila))
- vangl2 (VANGL planar cell polarity protein 2)
- tp53 (tumor protein p53)
- ctnna1 (catenin alpha 1)
- hdac1 (histone deacetylase 1)
- fgfr1a (fibroblast growth factor receptor 1a)
- cenpw (centromere protein W)
- prmt6 (protein arginine methyltransferase 6)
- foxh1 (forkhead box H1)
- gdf3 (growth differentiation factor 3)
- sae1 (SUMO1 activating enzyme subunit 1)
- wnt8a (wingless-type MMTV integration site family, member 8a)
- lft1 (lefty1)
- pcna (proliferating cell nuclear antigen)
- aurka (aurora kinase A)
- nolc1 (nucleolar and coiled-body phosphoprotein 1)
- ezh2 (enhancer of zeste 2 polycomb repressive complex 2 subunit)
- pou5f3 (POU domain, class 5, transcription factor 3)
- vox (ventral homeobox)
- cdc25b (cell division cycle 25B)
